Organism: Homo sapiens
Source: miEAA, miRTarBase mature

microRNAs (66):
- hsa-miR-106a-5p
- hsa-miR-106b-5p
- hsa-miR-1234-3p
- hsa-miR-1296-3p
- hsa-miR-1304-3p
- hsa-miR-150-5p
- hsa-miR-17-5p
- hsa-miR-186-3p
- hsa-miR-1915-3p
- hsa-miR-20a-5p
- hsa-miR-20b-5p
- hsa-miR-302a-3p
- hsa-miR-302b-3p
- hsa-miR-302c-3p
- hsa-miR-302d-3p
- hsa-miR-302e
- hsa-miR-3151-5p
- hsa-miR-3180
- hsa-miR-3180-3p
- hsa-miR-3196
- hsa-miR-3665
- hsa-miR-372-3p
- hsa-miR-373-3p
- hsa-miR-3934-5p
- hsa-miR-4258
- hsa-miR-4269
- hsa-miR-4438
- hsa-miR-4695-3p
- hsa-miR-4707-3p
- hsa-miR-4726-3p
- hsa-miR-4731-5p
- hsa-miR-4740-3p
- hsa-miR-4772-3p
- hsa-miR-498-5p
- hsa-miR-5001-3p
- hsa-miR-5089-5p
- hsa-miR-512-3p
- hsa-miR-519d-3p
- hsa-miR-520a-3p
- hsa-miR-520b-3p
- hsa-miR-520c-3p
- hsa-miR-520d-3p
- hsa-miR-520e-3p
- hsa-miR-520g-3p
- hsa-miR-520h
- hsa-miR-526b-3p
- hsa-miR-5589-5p
- hsa-miR-619-5p
- hsa-miR-6504-3p
- hsa-miR-6506-5p
- hsa-miR-6511b-5p
- hsa-miR-657
- hsa-miR-6715b-5p
- hsa-miR-6736-3p
- hsa-miR-6764-5p
- hsa-miR-6778-3p
- hsa-miR-6791-3p
- hsa-miR-6811-5p
- hsa-miR-6816-5p
- hsa-miR-6829-3p
- hsa-miR-6836-3p
- hsa-miR-6840-3p
- hsa-miR-6890-3p
- hsa-miR-7107-5p
- hsa-miR-7151-3p
- hsa-miR-93-5p

microRNA set: BHMT2
